microRNA set: NFE2
Species: Homo sapiens
Database: miEAA, TransmiR Transcription factors precursor

microRNAs (669):
hsa-mir-6881 hsa-mir-6741 hsa-mir-4441 hsa-mir-640 hsa-mir-27b hsa-mir-6793 hsa-mir-449b hsa-mir-591 hsa-mir-6778 hsa-mir-27a hsa-mir-581 hsa-mir-3654 hsa-mir-12126 hsa-mir-26a-1 hsa-mir-548al hsa-mir-1302-5 hsa-mir-769 hsa-mir-6859-3 hsa-mir-4700 hsa-mir-3157 hsa-mir-4712 hsa-mir-6505 hsa-mir-8085 hsa-mir-23a hsa-mir-12127
hsa-mir-941-4 hsa-mir-3667 hsa-mir-3064 hsa-mir-2110 hsa-mir-1207 hsa-mir-6077 hsa-mir-4467 hsa-mir-4437 hsa-mir-6835 hsa-mir-6780a hsa-mir-10526 hsa-mir-4469 hsa-mir-3655 hsa-mir-4492 hsa-mir-6879 hsa-mir-658 hsa-mir-3177 hsa-mir-6081 hsa-let-7a-2 hsa-mir-3162 hsa-mir-10397 hsa-mir-1302-3 hsa-mir-5698 hsa-mir-6726 hsa-mir-6511b-1
hsa-mir-3158-2 hsa-mir-3648-2 hsa-mir-629 hsa-mir-6739 hsa-mir-3178 hsa-mir-1343 hsa-mir-4635 hsa-mir-152 hsa-mir-625 hsa-mir-4316 hsa-mir-6786 hsa-mir-6513 hsa-mir-4730 hsa-mir-6885 hsa-mir-29c hsa-mir-3179-3 hsa-mir-4732 hsa-mir-4660 hsa-mir-4731 hsa-mir-6827 hsa-mir-1236 hsa-mir-648 hsa-mir-6853 hsa-mir-186 hsa-mir-7844
hsa-mir-7974 hsa-mir-6889 hsa-mir-611 hsa-mir-3199-2 hsa-mir-6862-2 hsa-mir-454 hsa-mir-6822 hsa-mir-1539 hsa-mir-4434 hsa-mir-3160-1 hsa-mir-6825 hsa-mir-3130-2 hsa-mir-33b hsa-mir-26b hsa-mir-6802 hsa-mir-5587 hsa-mir-20a hsa-mir-6132 hsa-mir-4440 hsa-mir-6529 hsa-mir-6872 hsa-mir-106b hsa-mir-3190 hsa-mir-761 hsa-mir-933
hsa-mir-4252 hsa-mir-12130 hsa-mir-630 hsa-mir-4260 hsa-mir-10399 hsa-mir-4657 hsa-mir-643 hsa-mir-30d hsa-mir-4804 hsa-mir-4453 hsa-mir-4646 hsa-mir-340 hsa-mir-187 hsa-mir-30b hsa-mir-101-2 hsa-mir-639 hsa-mir-5091 hsa-mir-185 hsa-mir-6499 hsa-mir-6858 hsa-mir-632 hsa-mir-1273c hsa-mir-6805 hsa-mir-6758 hsa-mir-3680-1
hsa-mir-5006 hsa-mir-301a hsa-mir-6809 hsa-mir-12119 hsa-mir-6782 hsa-mir-1304 hsa-mir-3139 hsa-mir-4781 hsa-mir-6794 hsa-mir-4800 hsa-mir-3618 hsa-mir-4523 hsa-mir-548ac hsa-mir-6810 hsa-mir-6843 hsa-mir-6864 hsa-mir-548aa-2 hsa-mir-548d-2 hsa-mir-18a hsa-mir-6806 hsa-mir-941-1 hsa-mir-3929 hsa-mir-3140 hsa-mir-1278 hsa-mir-4644
hsa-mir-3678 hsa-mir-5010 hsa-mir-4503 hsa-mir-612 hsa-mir-3136 hsa-mir-6836 hsa-mir-3184 hsa-mir-6895 hsa-mir-2909 hsa-mir-1229 hsa-mir-4673 hsa-mir-6770-3 hsa-mir-6856 hsa-mir-4521 hsa-mir-940 hsa-mir-6511a-1 hsa-mir-103a-1 hsa-mir-6721 hsa-mir-548ay hsa-mir-6804 hsa-mir-3189 hsa-mir-193b hsa-mir-1244-1 hsa-mir-4435-2 hsa-mir-6079
hsa-mir-7705 hsa-mir-4659b hsa-mir-3175 hsa-mir-4263 hsa-mir-4774 hsa-mir-1294 hsa-mir-1914 hsa-mir-181b-1 hsa-mir-583 hsa-mir-5092 hsa-mir-339 hsa-mir-6833 hsa-mir-4695 hsa-mir-3917 hsa-mir-4685 hsa-mir-1322 hsa-mir-3614 hsa-mir-601 hsa-mir-3121 hsa-mir-5090 hsa-mir-877 hsa-mir-3133 hsa-mir-11399 hsa-mir-10392 hsa-mir-1293
hsa-mir-635 hsa-mir-762 hsa-mir-3680-2 hsa-mir-2276 hsa-mir-616 hsa-mir-609 hsa-mir-2467 hsa-mir-6876 hsa-mir-1271 hsa-mir-3176 hsa-mir-5684 hsa-mir-4444-1 hsa-mir-6133 hsa-mir-21 hsa-mir-324 hsa-mir-6783 hsa-mir-4444-2 hsa-mir-1234 hsa-mir-4258 hsa-mir-4474 hsa-mir-4786 hsa-mir-1227 hsa-mir-3125 hsa-mir-4485 hsa-mir-4667
hsa-mir-1302-2 hsa-mir-4276 hsa-mir-141 hsa-mir-451a hsa-mir-6752 hsa-mir-181a-1 hsa-mir-4449 hsa-mir-8055 hsa-mir-6848 hsa-mir-3146 hsa-mir-647 hsa-mir-30c-1 hsa-mir-3188 hsa-mir-29b-2 hsa-mir-19a hsa-mir-4690 hsa-mir-5087 hsa-mir-4473 hsa-mir-6813 hsa-mir-326 hsa-mir-554 hsa-mir-3150a hsa-mir-423 hsa-mir-4714 hsa-mir-4762
hsa-mir-6770-1 hsa-mir-5190 hsa-mir-598 hsa-mir-6847 hsa-mir-6852 hsa-mir-4641 hsa-mir-4741 hsa-mir-3200 hsa-mir-6861 hsa-mir-4659a hsa-mir-378d-2 hsa-mir-3179-2 hsa-mir-125b-1 hsa-mir-486-1 hsa-mir-1825 hsa-mir-181d hsa-mir-6815 hsa-mir-4647 hsa-mir-6790 hsa-mir-3179-4 hsa-mir-3164 hsa-mir-1292 hsa-mir-4256 hsa-mir-148b hsa-mir-5584
hsa-mir-196b hsa-mir-5001 hsa-mir-3194 hsa-mir-1538 hsa-mir-623 hsa-mir-449a hsa-mir-6766 hsa-mir-544b hsa-mir-3158-1 hsa-mir-548e hsa-mir-12124 hsa-mir-6068 hsa-mir-6850 hsa-mir-6837 hsa-mir-571 hsa-mir-1226 hsa-mir-4638 hsa-mir-130b hsa-mir-3684 hsa-mir-491 hsa-mir-4721 hsa-mir-129-2 hsa-mir-4442 hsa-mir-4504 hsa-mir-6779
hsa-mir-922 hsa-mir-588 hsa-mir-4750 hsa-mir-499a hsa-mir-874 hsa-mir-32 hsa-mir-759 hsa-mir-6799 hsa-mir-3183 hsa-mir-6849 hsa-mir-4739 hsa-mir-550a-2 hsa-mir-5697 hsa-mir-6084 hsa-mir-4796 hsa-mir-1233-1 hsa-mir-607 hsa-mir-374a hsa-mir-3128 hsa-mir-6514 hsa-mir-3153 hsa-mir-195 hsa-mir-6732 hsa-mir-192 hsa-mir-3611
hsa-mir-4999 hsa-mir-615 hsa-mir-342 hsa-mir-10394 hsa-mir-6751 hsa-mir-760 hsa-mir-5004 hsa-mir-3913-2 hsa-mir-5708 hsa-mir-671 hsa-mir-6777 hsa-mir-6894 hsa-mir-7852 hsa-mir-4511 hsa-mir-4793 hsa-mir-7976 hsa-mir-7111 hsa-mir-4706 hsa-mir-93 hsa-mir-553 hsa-mir-2682 hsa-mir-3180-5 hsa-mir-1913 hsa-mir-584 hsa-mir-6737
hsa-mir-4674 hsa-mir-5695 hsa-mir-4522 hsa-mir-6719 hsa-mir-4496 hsa-mir-4448 hsa-mir-6867 hsa-mir-6877 hsa-mir-4458 hsa-mir-10398 hsa-mir-619 hsa-mir-10396a hsa-mir-3180-1 hsa-mir-3131 hsa-mir-25 hsa-mir-6515 hsa-mir-6800 hsa-mir-1200 hsa-mir-5787 hsa-mir-11401 hsa-mir-4797 hsa-mir-6826 hsa-mir-4512 hsa-mir-3610 hsa-mir-2278
hsa-mir-1180 hsa-mir-590 hsa-mir-3115 hsa-mir-320b-2 hsa-mir-4526 hsa-mir-661 hsa-mir-548s hsa-mir-12136 hsa-mir-100 hsa-mir-664a hsa-mir-3143 hsa-mir-4748 hsa-mir-6865 hsa-mir-5187 hsa-mir-3191 hsa-mir-550a-1 hsa-mir-33a hsa-mir-10525 hsa-mir-6784 hsa-mir-10400 hsa-mir-30e hsa-mir-4707 hsa-mir-4723 hsa-mir-3912 hsa-mir-6798
hsa-mir-1225 hsa-mir-1181 hsa-mir-6801 hsa-mir-6748 hsa-mir-1233-2 hsa-mir-941-5 hsa-mir-6883 hsa-mir-4639 hsa-mir-190a hsa-mir-17 hsa-mir-548a-3 hsa-mir-5089 hsa-mir-627 hsa-mir-3127 hsa-mir-210 hsa-mir-6803 hsa-mir-5047 hsa-mir-3662 hsa-mir-548aq hsa-mir-6769b hsa-mir-10393 hsa-mir-6878 hsa-mir-301b hsa-mir-6844 hsa-mir-4292
hsa-mir-10395 hsa-mir-4642 hsa-mir-5690 hsa-mir-4751 hsa-mir-569 hsa-mir-943 hsa-mir-6797 hsa-mir-9-2 hsa-mir-12120 hsa-mir-146b hsa-mir-3665 hsa-mir-449c hsa-mir-548d-1 hsa-mir-4729 hsa-mir-4435-1 hsa-mir-4754 hsa-mir-7843 hsa-mir-6501 hsa-mir-6728 hsa-mir-22 hsa-mir-4530 hsa-mir-4761 hsa-mir-6760 hsa-mir-6125 hsa-mir-1307
hsa-mir-6817 hsa-mir-153-1 hsa-mir-6884 hsa-mir-4782 hsa-mir-4666a hsa-mir-4515 hsa-mir-4775 hsa-mir-330 hsa-mir-4653 hsa-mir-6729 hsa-mir-4525 hsa-mir-6755 hsa-mir-6819 hsa-mir-455 hsa-mir-6774 hsa-mir-1915 hsa-mir-219a-1 hsa-mir-3179-1 hsa-mir-744 hsa-mir-6775 hsa-mir-5706 hsa-mir-5703 hsa-mir-548ar hsa-mir-144 hsa-mir-5696
hsa-mir-6781 hsa-mir-620 hsa-mir-3651 hsa-mir-939 hsa-mir-621 hsa-mir-548aw hsa-mir-6789 hsa-mir-1302-10 hsa-mir-12135 hsa-mir-6776 hsa-mir-6502 hsa-mir-320a hsa-mir-4779 hsa-mir-4745 hsa-mir-3137 hsa-mir-4651 hsa-mir-1843 hsa-let-7i hsa-mir-4499 hsa-mir-545 hsa-mir-564 hsa-mir-4749 hsa-mir-3156-1 hsa-mir-580 hsa-mir-6832
hsa-mir-92a-1 hsa-mir-7161 hsa-mir-628 hsa-mir-365a hsa-mir-24-1 hsa-mir-3649 hsa-mir-1288 hsa-mir-3661 hsa-mir-4326 hsa-mir-1302-11 hsa-mir-7150 hsa-mir-548an hsa-mir-4498 hsa-mir-128-1 hsa-mir-6869 hsa-mir-3180-2 hsa-mir-7-1 hsa-mir-4271 hsa-mir-579 hsa-mir-937 hsa-mir-1249 hsa-mir-5094 hsa-mir-6516 hsa-mir-4727 hsa-mir-3192
hsa-mir-6780b hsa-mir-1281 hsa-mir-142 hsa-mir-4744 hsa-mir-3163 hsa-mir-4710 hsa-mir-3165 hsa-mir-6882 hsa-mir-6506 hsa-mir-558 hsa-mir-548at hsa-mir-4482 hsa-mir-5588 hsa-mir-194-2 hsa-mir-586 hsa-mir-4677 hsa-mir-4738 hsa-mir-6727 hsa-mir-614 hsa-mir-637 hsa-mir-6831 hsa-mir-3198-2 hsa-mir-3135a hsa-mir-1284 hsa-mir-3613
hsa-mir-361 hsa-mir-555 hsa-mir-95 hsa-mir-200c hsa-mir-3677 hsa-mir-568 hsa-mir-600 hsa-mir-1289-1 hsa-mir-6859-1 hsa-mir-6759 hsa-mir-636 hsa-mir-1183 hsa-mir-6886 hsa-mir-196a-1 hsa-mir-6871 hsa-mir-7855 hsa-mir-4516 hsa-mir-6862-1 hsa-mir-6816 hsa-mir-597 hsa-mir-1255b-2 hsa-mir-181c hsa-mir-6769a hsa-mir-1306 hsa-mir-1976
hsa-mir-6508 hsa-mir-638 hsa-mir-6855 hsa-mir-7846 hsa-mir-24-2 hsa-mir-6840 hsa-mir-140 hsa-mir-7106 hsa-mir-335 hsa-mir-181a-2 hsa-mir-7153 hsa-mir-521-1 hsa-mir-1290 hsa-mir-4777 hsa-mir-6821 hsa-mir-6742 hsa-mir-770 hsa-mir-497 hsa-mir-8075 hsa-mir-6823 hsa-mir-941-2 hsa-mir-191 hsa-mir-8072 hsa-mir-7706 hsa-mir-4784
hsa-mir-4720 hsa-mir-6762 hsa-mir-548l hsa-mir-5188 hsa-mir-1184-1 hsa-mir-4517 hsa-mir-103a-2 hsa-mir-6811 hsa-mir-6866 hsa-mir-6874 hsa-mir-1287 hsa-mir-624 hsa-mir-7109 hsa-let-7g hsa-mir-548v hsa-mir-5093 hsa-mir-1238 hsa-mir-522 hsa-mir-4284 hsa-mir-148a hsa-mir-4306 hsa-mir-3180-3 hsa-mir-941-3 hsa-mir-1253 hsa-mir-4519
hsa-mir-4771-2 hsa-mir-6743 hsa-mir-663a hsa-mir-5009 hsa-mir-6509 hsa-mir-4470 hsa-mir-1303 hsa-mir-6753 hsa-mir-3909 hsa-mir-425 hsa-mir-4743 hsa-mir-567 hsa-mir-1470 hsa-mir-3181 hsa-mir-3688-2 hsa-mir-6070 hsa-mir-23b hsa-mir-4753 hsa-mir-4663 hsa-mir-4484 hsa-mir-4688 hsa-mir-3122 hsa-mir-3928 hsa-mir-593 hsa-mir-181b-2
hsa-mir-3652 hsa-mir-6796 hsa-mir-19b-1 hsa-mir-548f-3 hsa-mir-1296 hsa-mir-4655 hsa-mir-1248 hsa-mir-3134 hsa-mir-548o-2 hsa-mir-1228 hsa-mir-7112 hsa-mir-6073 hsa-mir-6512 hsa-mir-6875 hsa-mir-137 hsa-mir-3196 hsa-mir-3913-1 hsa-mir-484 hsa-mir-4757
